# spastic ataxia 3

Organism: Rattus norvegicus
Source: Alliance of Genome Resources disease annotations
Evidence codes: IEA electronic annotation

A spastic ataxia that is characterized by cerebellar ataxia, spasticity, hyperreflexia, urinary urgency and dysarthria, has material basis in homozygous or compound heterozygous complex genomic rearrangements involving the MARS2 gene on chromosome 2q33.

Associated genes (1):
- Mars2 (methionyl-tRNA synthetase 2, mitochondrial): implicated via orthology, IEA based on MARS2 (Hsa)

Identifier: DOID:0050942
Synonyms: ARSAL; autosomal recessive spastic ataxia; Autosomal Recessive Spastic Ataxia With Leukoencephalopathy; spastic ataxia 3, autosomal recessive; SPAX3
Parent terms: is a autosomal recessive disease; is a spastic ataxia; is a hereditary spastic paraplegia; is a Leukoencephalopathies
